negative regulation of insulin-like growth factor receptor signaling pathway (GO:0043569)
Mus musculus, miEAA, GO Annotations mature

microRNAs (1):
mmu-miR-1a-3p
